Organism: Rattus norvegicus
Source: Gene Ontology annotations
Aspect: molecular function
Evidence codes: IBA biological aspect of ancestor; IDA direct assay; IEA electronic annotation; ISO sequence orthology

Genes annotated directly (2):
- Adss1: enables, IDA PMID:3759987; IEA; IBA; ISO
- Adss2: enables, IDA PMID:71897; IEA; IBA; ISO

GO term: adenylosuccinate synthase activity
Catalysis of the reaction: L-aspartate + GTP + IMP = N(6)-(1,2-dicarboxyethyl)-AMP + GDP + 3 H+ + phosphate.
Identifier: GO:0004019
Parent terms: is a ligase activity, forming carbon-nitrogen bonds
